UBTF (part 3 of 4)
Homo sapiens, Harmonizome dataset ENCODE Transcription Factor Targets

upstream binding transcription factor, RNA polymerase I. This gene encodes a member of the HMG-box DNA-binding protein family. The encoded protein plays a critical role in ribosomal RNA transcription as a key component of the pre-initiation complex, mediating the recruitment of RNA polymerase I to rDNA promoter regions. The encoded protein may also play important roles in chromatin remodeling and pre-rRNA processing, and its activity is regulated by both phosphorylation and acetylation. Alternatively spliced transcript variants encoding multiple isoforms have been observed for this gene. Pseudogenes of this gene are located on the short arm of chromosomes 3, 11 and X and the long arm of chromosome 11. [provided by RefSeq, Aug 2011] (NCBI Entrez Gene Database, 7343)

Link: http://www.ncbi.nlm.nih.gov/gene/7343
Set type: transcription factor
Association: target gene-transcription factor associations by binding of transcription factor near transcription start site of gene
Measurement: transcription factor DNA-binding by ChIP-seq

Genes, continued:
ARHGAP42, SKOR1, MGAT3, MIR1908, SALL3, IZUMO4, GMPR, NPAS4, PARP3, EPCIP-AS1, RPH3A, CCNB1IP1, HAGH, LRRC8C-DT, NUP160, PIK3CA, NKX3-1, SLC25A40, MPC1, PDIA3, PEX10, DHRS1, ADAMTS2, SPATA2L, BLOC1S5-TXNDC5,
CLDN15, MAP1LC3C, MOCS3, H2AZ1, NAPG, PSTPIP1, SCAND1, GNPTAB, HAGHL, LINC00467, NF2, NRP1, MVK, NOP16, MYH10, PIGC, CNRIP1, ATL1, CSNK2A1, LMNB2, PKNOX2, IRF7, FGGY, DGKH, PIK3CB,
ATM, LRRC3C, CCDC85C, SOX12, PSMB9, ABCB1, ATP8A1, IRX4, MARVELD2, CDPF1, CYTH2, ALPK3, PXMP4, CDK20, LCORL, DFFA, MT1A, SLC25A37, SOS2, GPRC5C, ATP6V0E1, SCARNA16, SEC16A, IKZF5, CCDC82,
BCAT1, RWDD2B, DAPK3, NLGN2, ARMCX3, ARMC1, APOBEC3F, LOC150776, LRCH1, ALKBH1, MOSMO, PRKAA2, TSLIG3C, RMRP, PPP1R14B, COQ10A, RALB, POLR1A, COQ6, PYCARD, FAF2, DPF2, HSPD1, LOC286367, FLJ22184,
GRB14, DGCR6, RPTOR, CFAP418, KLHL20, HOXB9, MYO5A, GFOD1, DPPA2, CBX2, B3GAT2, SLC7A5P1, CD93, ANKRD54, CHD9, ANKLE2, COL19A1, PIP5K1B, GTF3A, MLLT10P1, COX7C, IFT20, RAB10, FAM43A, PET117,
FREM1, AHI1, VPS35L, SNORA17A, SLC29A1, PINK1, ANKRD46, CCNY, RAD54L, NUS1, NUDT4, KCNS3, CUL7, SLC37A2, MAGEL2, MITD1, RHBDF2, RSPH4A, KRCC1, NOL3, N4BP1, SBF1, HMGN3, SRPK1, KIT,
KSR2, RGS16, FAM86C2P, KRTAP5-10, RALGAPA2, ERVK13-1, EMC8, KAT5, ATOH7, DAAM1, ENDOD1, CLDN12, MXRA8, HSD17B1, NRTN, ASAH1, LOC645434, JAG2, SLC22A5, IL27RA, RNF157, DUS2, BTBD6, SNHG11, EXT2,
ANGEL2, MIR1224, FN3KRP, EFEMP2, MIR658, ISYNA1, HEATR5B, MAP3K5, DRC7, LYZL6, KLF16, FBXL3, PSMD5, SNAR-A4, CPZ, SLC25A24, COX18, CHMP4C, SASS6, SLC6A6, ARRDC4, PHKG1, MIR4716, ADM2, CCNB1,
SRP54, KRR1, MIEF1, SAGE1, EIF4EBP2, MIR320A, HIC2, ARMCX6, CA13, ANG, DCUN1D2, MIR632, PLEKHA8P1, ALG1, NUDT12, RIPOR3, NRAS, CTXN1, FADS6, POLM, PPP1R27, DNAAF11, SLC16A1, CTU1, RAD51,
CCDC191, AGK, SDAD1, PLRG1, NPHP3-AS1, NXT1, GPX5, ALKBH3, HSP90AB1, RTN4RL2, CTBP2, ENTPD5, NFKB1, CLDN25, HOXC4, CENPC, MB, GEMIN8P4, IGFBP2, PRMT6, FAM222A, CCNL2, KANK2, SNRNP200, PPT1,
ATP6V1E1, RADIL, HLX, MRPL42, MIR4732, APMAP, MAML3, CHTF8, CORO1C, SETMAR, SMIM8, ERRFI1, COMMD3-BMI1, SAMHD1, PRKCA, AGTPBP1, LRRC20, HNRNPF, SNRNP27, RCAN3, MIR3688-2, TRAPPC14, LOC100506178, PAM16, BAIAP2,
NFYB, GMCL1, PPIA, RRP8, DGCR6L, SLC38A9, ERICH1, MED20, ADSL, CIRSR, ARF1, LEF1, PEMT, LINC00526, RPL35A, CCNJL, PDE3B, ACAA1, MTERF2, CLK4, PAN3, RCE1, SHTN1, FHL1, DCAF12,
LRRC8E, PSMG4, SNORD54, POP5, PMS1, CFAP52, EIF3F, SRF, IKBIP, MUS81, GNAT1, DRAP1, CILK1, NGDN, C14orf39, RPL8, INF2, PJVK, LTBP1, CNTNAP2, ABCB7, PCNX4, ERBIN, HMBOX1, KIF2C,
H2AX, PRSS30P, KLHL8, CD69, RNF141, COQ7, ATRNL1, SPEF1, EIF4A2, GEMIN7, MCOLN3, MIR4513, PLA1A, PRR35, BNIP1, CA2, NGLY1, LINS1, NEIL3, MIR193B, HSD17B14, CD276, CHLSN, PDCD7, PTH2R,
B4GALT1, PDE5A, RAB11FIP3, RHOF, NADK, MIR4322, E2F4, JADE2, RRM1, MIR4524A, LOC100505666, CDC25B, DNAJC16, BEND6, IDS, COL23A1, KANSL3, PTBP2, LOC100506844, DUSP26, SOD3, RNF144B, PARP14, PARP1, INTS1,
FMNL3, EPC2, IFRD2, PFN1, CCDC63, PABPC1, ORAI3, ARID3B, AKAP5, CC2D1A, MBNL1, MIR3157, LTB, COX14, AKAP8L, FAM220A, FAN1, HSDL2, SLF2, GIN1, DIRAS3, SMPD1, MYH7B, MYBBP1A, PTPRN,
NKAP, RAB33A, SNAR-A11, REDIC1, GDF9, FLVCR1-DT, KPNA3, FGF18, CRIP2, GAS2L3, BRD8, SFRP5, ITPKB, GPR180, SETD6, PPM1J, SEC14L1, PML, SLIT3, DKKL1, GRAMD4, OGFRL1, KCTD9, DHRS4, CIMAP1A,
FLOT2, FARSA, GCLC, ATP5MF, CCDC90B, SMAD5, MAP3K10, NHP2, PHF21A, MAP4, MBOAT1, KREMEN1, CCDC148, PSAT1, ACER3, H1-5, KRI1, INTS11, OARD1, RABGGTB, LSM7, HEMK1, SLC25A30, SNAI2, ID4,
FLJ44511, CCDC174, RETREG1, LOC100268168, MCM3AP, ABCD2, NUDT17, MIR135B, SLC35B2, E2F7, CLTCL1, SINHCAF, ADI1, KIFBP, MRPL10, ADAR, FIBCD1, CTDP1, QDPR, ASB6, RAP1A, RPP38, MAMSTR, COL1A2, GLUL,
OSR2, LINC02901, KLK13, PMM2, DAPP1, CHST2, MARK1, PACSIN3, SPSB4, PCNX1, SPAG1, GABPB1-IT1, GPRASP2, LIMK2, MCM6, SSBP1, SLC29A4, CCDC28A, ST3GAL3, HS3ST2, METTL22, CAT, HSD11B2, MREG, ADNP2,
CTTNBP2NL, IL6, RTL8C, KLHL2, PRECSIT, CRH, ELF1, FANCL, ABCB8, LOC730101, ANKRD44, COX5B, LRP11, CABYR, GAR1, ABCC13, RALGAPA1, GRTP1, PHF2P1, SMIM5, MMRN2, MIR218-2, RAB5IF, CALCOCO1, MIR3160-1,
EVC2, RPS11, RAD1, MIR199B, PAQR3, SIX2, MAP4K5, SNX33, MYNN, CAAP1, HSPE1, FAM89A, WHRN, MTNR1A, MMP15, KCTD3, MSH3, CA8, SLC33A1, SGF29, KRTCAP3, GSDMD, IDH3B, MCAM, DNAJC27-AS1,
NCOA3, RBM12, SAP30, RPS10, KMT5A, HSPB7, SORD, CCDC42, ABTB2, PSMD1, LOC439994, CDIN1, TMEM267, LHX4, CENPA, PM20D2, RHPN2, SLC16A10, CPE, NACC2, FBXW11, PANK1, PPP2R5E, CNR1, MIR4779,
CCDC59, DMWD, CCDC47, HTR1A, CSNK1D, SDC1, LOC100128593, ONECUT3, MEIS2, C5orf15, NUDT19, ARPC5L, SNX4, CPAP, DISP1, BSN, GSPT1, ISOC1, ADTRP, RBBP5, POP7, KPNA1, SOCS6, KDELR1, SMARCD1,
ACOX3, PROK1, AP1M1, ARHGAP18, OSMR, DHRS2, SF3B3, PPP6R1, DNAH9, AURKA, LINC01555, POLR2H, RBP3, LRMDA, SLC26A2, SSR4, FBXL14, KCNC4, ODAD3, HTRA2, ARHGAP10, LOC100507564, NARS2, SNX1, MERTK,
MACROD1, SP100, ANO6, CRISP3, ARL1, ACTG1, LTBP2, HIPK1, MMP24, CLIP2, AKAP9, CCNDBP1, LONP1, LGALS1, BMP2K, ANKEF1, SPARC, SLCO3A1, NR4A3, APBA2, NR1D1, INO80, PRCP, KLHL6, LRTOMT,
SLC19A1, FANK1, ARL6IP6, LDB1, AKR1E2, PPIG, SEC24B, R3HCC1, MIR148A, GLB1L2, RICTOR, AK3, ERMN, GOLPH3L, PTGER2, GPAT3, APEH, NFAT5, RBM28, BBS1, SSR2, ELAPOR2, AKT1, MAP3K11, MAP2K2,
PPP1R14A, CLCN6, CMSS1, TEDC2, DOT1L, HERC4, SLC32A1, PBLD, PHIP, GRAP2, NPFFR2, PSMA5, CORO1B, MTMR10, NSD1, FUT1, CREB3L4, ARTN, PGGHG, BIK, KIF20B, DCAF15, SERTAD3, NT5M, PPWD1,
EEIG1, NDUFB9, CXCL3, RAPH1, MRPS34, NME6, NAGPA, KLHL10, C18ORF21, DISP3, ATG2A, OXER1, EDN1, RREB1, IPO13, C5orf22, RNF122, SPICE1, PPM1M, MIR759, MYBPC2, SNRPG, ATG10, CSF1, DGAT1,
IFI16, MIR4736, CRAT, PECAM1, SPINK5, L3MBTL1, MAGT1, TLNRD1, LGALSL, ACP6, LRRC47, SLC25A51, RFNG, PAMR1, SLC5A6, MED31, CFL1, GOSR1, MRPS18A, HPD, SLC25A1, CCDC102A, GEMIN5, SRSF11, RETREG3,
KIF11, SVBP, LNX1, GOSR2, LOC100506585, RMDN2, MMACHC, DOK1, RSF1, CCDC106, FUT2BP, MSL1, EFHD1, GART, MRPS28, SCFD1, HEATR1, C8orf76, PARS2, ANKRD34C, PSME4, PGAM1, DSTYK, METTL18, LOC654342,
DARS2, LOC100505549, CMBL, OCIAD1, SMG8, DANCR, MIR641, CHUK, P3H3, GPR137B, B4GALT5, AP4S1, MIR4766, SMARCAL1, LSM10, DHX34, LOC256880, EIF2AK4, PTBP1, JAGN1, SDHD, DPM2, HUS1, SRSF6, LDLRAD4,
LOC100132215, CCDC43, CAND1, PPAN, HEBP1, RRP12, CALM1, NUDT8, CREB3L1, GLYR1, RFXANK, SCGB1C1, H2BC21, MIR4426, MAP2K7, PLBD1, DHX30, ENPP1, SLC36A1, CASTOR3P, MIR4523, SLC35D3, PELP1, CD9, ALG11,
CIRBP-AS1, H2AC4, SRSF2, POLR3C, SAMD11, RBFOX2, DECR1, ARSB, LYSMD1, CIRBP, HYAL3, HHIPL2, SOX8, FKBP14, GIT2, RNASEH2A, PIGA, RNF19A, CCDC117, DNAJC19, MTBP, FBXW7, HNRNPR, GMEB1, LINC00242,
TENT5B, PLXND1, MIR4740, ANKS4B, CEBPA, PUM3, BAP1, GOLM1, DIPK1B, ARID2, SLC25A36, DNAJC25, DSCR8, HECTD1, PLPP4, SPMIP3, NXPH4, MRPL52, ARHGDIB, CCDC157, MIR4435-1, CFAP61, RPS8, OSBPL1A, MANSC1,
SOS1, SIGLEC10, PIGN, GPR68, SMC6, PHLDB3, CHCHD6, PNPLA1, CFL2, SRSF9, ACVR1C, MRPL22, LOC100507346, ING4, RAC2, DHX57, GALNT2, PKD1L3, EEF1D, PLCD3, LOC728743, SLC71A3P, MNMIP1, IQCB1, CD302,
FAM47E, LOC442497, LOC100506368, LOC101928991, LHX1, PEX13, H2BC18, GUF1, PEX6, FECH, RTP3, PGK1, MIR4674, FKTN, LIN28B, SEC24A, SLC9A2, CIP2A, RAB13, PRR19, NAA60, MATR3, FBXO48, GRIK1-AS2, MIR4665,
MIR7-3HG, KLHL5, AMBRA1, MIR3655, FBXO33, NR2C2, RPAP2, ETV1, LRRC49, RAD23B, SMIM14, NPHP3-ACAD11, FOS, MED23, EID2B, CNN1, AP1S3, EMILIN2, RNF175, RAB21, SLC16A2, CCT8, KISS1R, ACTR8, FMN2,
MED12L, CEP20, NVL, OLFM2, KIF3A, SLC26A6, KLHL18, FBN3, AIMP2, INTS6, DECR2, SP9, OGFOD2, CCDC144CP, BCDIN3D, HNRNPAB, PLEKHB2, PRCC, SCAF8, ATP6V1A, ABL1, EPHA5, GADD45GIP1, SBK1, ACAP2,
PARP12, DNAJC17, SFXN2, ARPC4-TTLL3, POLH, PRPS1, CTSF, CERS6, KCNJ8, FLJ37035, MIR557, P2RX4, RASSF4, MIR4733, PGPEP1, PYDC1, SFN, PIK3C2A, MIR4505, ARPC1B, IKBKB, SRP14, DNAI1, FAM107B, RASA2,
PTRHD1, AAMP, SNORD42B, MST1, NEUROD4, DBN1, CHD3, EFNB2, SCN8A, DNAJB6, SLC39A8, PRXL2A, CEACAM1, CDRT15P3, LOC100126784, MSC, COPA, GSTCD, FAM222B, CUL4A, RNFT1, CYBA, SRCAP, MIR4715, CNOT6,
SEZ6L, SRR, CLEC4A, PRKAG1, LMF1, PPM1N, ARID4B, PSMB5, CLP1, RPL28, RBPMS2, PHF5A, ACTR10, PEX3, SNX6, MRPL48, IP6K2, SLC8A2, GNG2, NFATC1, ASCL4, BARX2, NSUN5, SNAPIN, INO80B-WBP1,
CHAC2, ADAMTS14, SIRPA, SCAMP2, FBXO17, NMD3, CGB7, LY6G6C, RMND5A, KDM4C, FGF4, CD99L2, FOXM1, CCDC124, ABCB6, PIBF1, MMADHC, SNORA24, SLC6A9, MIR4666A, DZANK1, KATNBL1, SPAG5-AS1, BOLA3, HNRNPD,
EXOC6, HSD17B10, HCG18, MAN1A2, LOC646903, ASPNAT, RNF167, KDM2A, LOC642361, KCNH8, AGL, ASAP3, RBM12B, PRKDC, APBB1IP, SLC22A14, LINC01547, CDC42SE2, EHD2, LARS2, KLHL30, NUP205, PI4KA, ATG13, CEP126,
TLE5, DCAF5, GLCE, FAM216A, ATXN7L3B, ESPNP, FBXL12, LINC00685, PLAT, KHDC4, CLASP2, IL9R, MIR423, ETV6, DENND6A, AP2S1, MIR1282, GKAP1, NISCH, IMPACT, PAXX, NADK2, CUL1, HYCC1, FEZF2,
AHR, RIPPLY3, ADGRE2, KPNA2, SLC34A3, CCNH, H3C3, BLOC1S5, PYURF, DOCK10, OR2T1, MCUB, NPHP3, FAM149A, ESCO2, CCDC167, CCL27, NAPSA, EIF5, SPTY2D1, RAB5A, NPPA, HAMP, IL17C, NEXN,
CPT2, GGA3, NFASC, RGS2, CYB5R5, NDEL1, ATG4B, CST3, RER1, SAMD15, PPP2R5A, RAB18, EXOSC7, LZTR1, DCAF11, RNF126, CHORDC1, RNF220, HSPB2, FBXO3, SHFL, OSBPL3, GUK1, FAS, ANKLE1,
LSM3, DPP7, RBM8A, SHOX2, ACTR6, PER1, HAPSTR1, SPRED2, MKLN1, RASGRP1, DELE1, HAS3, ROGDI, RAE1, DEPDC7, BRI3BP, SATB2, ACAD10, BICDL3P, FBXW8, EEF1G, ELAC1, MTA3, PLPP5, CRNDE,
SH3BP5, GNPDA2, LOC646626, PATZ1, MDP1, SRSF7, RAP2C, SH3GL1, HSD17B4, PEX7, NFXL1, MTRNR2L1, LOC645513, SERAC1, ICA1, HDAC5, MPPE1, SLC36A4, CORO6, BCAS4, CABP7, NAB2, NDUFB4, ID3, LINC00313,
ADCYAP1, RFC4, CALCRL, SLC11A2, LMO4, OST4, PLS1, MARCKSL1, CPNE9, ARFGAP3, GNG12, SNHG32, ASCC2, TENT4A, BLVRA, EEF2K, ANKRD20A11P, PNRC1, AFG1L, RNF19B, RPL37A, C9orf78, RPRML, RCOR2, GSTT1,
MAFF, BRK1, CFAP20DC, CD300LG, C1orf52, GNA12, INTS12, SPOP, LAMB1, CAMK2D, GLG1, AGPS, CTSB, MIR210HG, RNH1, CCM2, ANP32A, PEBP1, PRRT2, CLDN6, RPSA2, MCPH1, ASCL2, CIMAP3, HELZ2,
KLHL12, PRSS12, MCM9, ITGA2B, MAPK1IP1L, ACBD4, LGI3, ALOX5, ACOT8, FAM91A1, IFT52, MLNR, PMEL, IPO4, MOGS, DEGS1, CCDC112, ARGLU1, RCBTB2, PTAR1, NCF1, FZD6, MTHFS, LIPC, PRKCD,
IGF2BP3, ICOSLG, CLMB, PPP1R15B, RPUSD4, GCFC2, LOC286238, MAP10, ARGFXP2, SLC15A4, KLK1, GATD3, MEMO1, SCARA3, SHANK3, IARS2, CCDC14, MCCD1, SELPLG, RPL7A, RDH14, C6orf52, ALKBH5, PPP2R5C, SLC52A2,
PCMTD2, MIR4453HG, DHX9, METTL3, H3C8, CEP76, SLC25A6, GTF2H3, RRAGC, MAT2A, PCNX3, SLC9A8, C14orf132, RBM11, PMPCA, POLI, DUSP11, SCN3A, FEM1B, EXOSC4, CDCA7L, RAB11A, CLINT1, GTF2A1, RASSF6,
CYB5R4, FEV, HAUS8, PACSIN1, OR2A25, MCIDAS, SQSTM1, NTF4, C9orf72, MIR4739, DUSP23, APOL6, EML6, FOXP1, SLC25A19, ANKIB1, RFX1, ALG14, ACTN2, CBLB, ADGRB2, AFAP1, CDK2AP2, ABCA3, ATP6V1G1,
CEP63, PCBP2, EMC10, FAM171B, FAM168A, SBF2, SMNDC1, NT5C1A, ATP5F1B, POFUT1, CILP, DOCK7, LIN7B, DDX18, MIOS, SLC35F5, PRR14L, DCUN1D3, SRD5A3, PHF20L1, EMC4, DLX4, FAM124B, FSBP, GET3,
B3GNT2, GAPVD1, OLFML2B, PSMD13, ERLIN2, MRPS18C, NDUFB6, GPBP1L1, RPS26, CHMP5, CCDC85B, SLC27A6, JUN, CDH15, GET4, CMKLR1, NUDCD2, PNRC2, HBM, BAIAP2L1, RALBP1, SLC39A9, DCTN2, CXCL12, COL6A5,
KCTD11, ACP3, RECQL4, HMG20B, MCOLN1, KIF17, CHST12, HVCN1, PDCD6IP, FZD4, CPNE7, FIG4, DCK, NUFIP2, IDH3G, RAB3D, RAP1GAP, MLXIPL, PTER, NAPRT, GPR107, SNORD35B, HLA-E, POGLUT1, PTPN7,
MOB4, HAUS4, SPTB, NFIB, FCHO2, PRELID3B, SLC18B1, AAR2, HAUS3, LMAN1, HSBP1, INVS, GDE1, HSD17B7, DDIT3, C1GALT1, HSD17B11, ROBO4, SFI1, MIR191, BORCS5, HELB, GDAP1, MIR762, LOC646999,
GAREM1, ATXN10, PSMA2, NIF3L1, RND2, KIF16B, SMYD4, SNRPD1, MIPOL1, MORC2, MIR4734, TASOR2, ALDH9A1, LAMTOR2, RFX5, ANK1, MVB12A, ELF3, GLIPR2, ASB3, EBP, CLPB, NDUFS7, BLCAP, PIK3CD,
HTR7, CD24, ATP8A2, KCTD2, ELL, DKFZP434A062, SEMA4F, CES2, NOPCHAP1, LLGL1, DGLUCY, RNF34, PSMD8, MOSPD3, DVL3, EMC7, HNRNPA3, PHB2, NPEPPS, LPIN1, HNRNPDL, LAT2, HSPA5, MRPL17, SMIM12,
SORL1, SIT1, JKAMP, FCGR2A, COPS7B, ANKRD18B, CD55, SEC31A, RDX, PPRC1, ALDH5A1, METTL15, ING3, KLF2, HLA-DQB1, MIR4726, PIK3C2B, GUSBP1, LIMD2, CRTC3, CSRP2, PIP5K1A, PTPN21, SEC63, PIMREG,
CDC42, PFN4, GUCD1, RABIF, ALG3, FMO5, PITPNC1, CFAP298, CDA, LOC100506388, PSMB3, ASCC1, SSR4P1, FKBP2, RALGDS, NAP1L4, PLSCR2, AARD, ATP1A1, LRSAM1, LYRM7, CSRNP1, PPP1R42, CDKAL1, HMGCR,
IFT140, SH2D5, RAB2B, F8, PHF24, ACADM, PDXDC1, CACUL1, ORC2, CDK13, GLB1, MEIOB, CSK, DAXX, BAHCC1, HMGXB4, C21orf91, CAPS2, CD83, DYNC1LI1, CFLAR-AS1, KIAA1549, GPHN, GPATCH11, RABGAP1,
DCPH1, LOC81691, GGN, SPOCD1, RCL1, RAB32, NPB, ABHD18, CCDC40, ASB9P1, PTPN11, RUMY2, LINC02693, EIF2S2, GPR137C, AKT2, RRN3, FRS2, NAA15, PPME1, OSGEPL1, LRP5, ANKHD1-EIF4EBP3, OGDH, DEXI,
ADNP, PAN2, RPS27A, PRPF4, PMPCB, MAP3K7, LIX1, OSBPL6, ARRB2, ORC5, NHERF1, DNPH1, KCNK12, SLC25A23, MARK2, CLU, MRC2, H4C9, RBM45, NMRAL1, PSMC3, MIR484, AMPD3, RGPD6, MPST,
DPH1, FLJ36777, LOXL1, CDC5L, CTC1, LMTK1, VCF1, DSCAML1, PXN, CCR4, HMOX1, YJU2B, SCAF11, MCFD2, RRAS2, ACSL3, SPEN-AS1, OSCAR, RNF166, PIH1D1, PSME3, SNORA71E, COBL, MTF2, MIR611,
NCS1, LOC441242, FAM78B, MANBA, RFK, POMZP3, SELENOF, PFKP, DPP4, POLR3B, BIRC6, GCDH, EPAS1, KCTD12, CTPS2, FASN, CRYL1, HMGN2, ATP11C, FLJ16779, POLR3F, DRD2, EI24, EIF1, BRCA2,
SKIL, CDC42EP3, NPNT, IGF1R, HYKK, RB1, MRPL41, KIAA0930, SCNN1A, AP3M1, HPCAL4, HOXD4, CCDC138, MIR4497, PIGH, RC3H1, FBXO42, FAM32A, KIFC2, RPS12, RCN3, LOC284865, SHLD1, METTL13, SLX9,
DCTN6, NTNG2, BNIP3, ALYREF, COG5, MCU, SPATS2L, BRD10, NAGLU, FBXL15, PPIB, MIR20A, NDUFC2-KCTD14, VPS50, PPP1R3E, DZIP1L, MYB, ILK, DNAJB9, COBLL1, HDAC4, RCSD1, RBMX2, CASP3, SHB,
EID1, LHFPL4, P2RX1, APRT, MT1H, CERS4, PPP4R3B, MOB3B, HNRNPA1, ARMC10, CORO2A, PRKCG, PARM1, CDK11A, CISD1, GTF2H2C, MIR4435-2, SREBF1, SIPA1L3, APOL2, SNX3, CRBN, RPS6KC1, CYP27B1, PLIN3,
MFSD2B, KGD4, PKN1, EHD3, H2BC13, POU2AF1, HDGF, NUMA1, PAWR, COX6A1, CIDEC, FRRS1, ABTB3, CISD2, SNHG8, PCED1A, OSBP, MTMR14, B4GALT7, PARK7, GIGYF2, PKN3, RAB1A, CSNK1A1, NAPA,
GALNT10, PPP4R2, CAHM, ITPRIP, SIRT3, SF3A3, C2CD4C, MYSM1, NFYA, BAG2, SAPCD2, LAMP2, MRPL35, SMIM7, DMTF1, B4GALT2, LRRC8C, ACO2, MYLK-AS1, SELENOT, PPP6C, N4BP2L1, HSPA4L, QPCTL, ALDH1A2,
PTP4A2, C2CD2L, PPP2R2A, IL17D, PGM1, GPR137, FADS3, ARL8B, CFAP184, CSTF1, CD79A, FUNDC2, DDX1, POU3F2, MET, PPAT, MIR3180-5, ITGB1BP1, PIGU, CD151, SMCHD1, AP3D1, C12orf75, FAM120B, ATP5MG,
SEMA7A, MBOAT7, ODR4, CCDC32, BTK, GALNT12, KLC2, ESRP1, LRRTM1, AIFM2, ADRA2C, DNMT3A, SHKBP1, PTPRN2, C15orf61, GIPC1, DHCR7, MS4A13, H4C4, FKBP1B, RBBP8, PRKCSH, HBB, CHEK2, BUB1,
COMMD1, ACSS1, PNPLA4, PSME1, NRDC, LOC100506713, MRPL49, MRPS35, APLN, ATP2A2, DMGDH, NCOR1, MIR596, SNX8, BCAS2, POU4F3, GIPR, LCN9, METTL4, ADIPOR2, FAAP100, KIFAP3, SLC25A33, SLAIN1, MORN1,
NDUFB10, CD2AP, CAPN10, AKAP12, GABARAPL2, CTBP1, CLGN, SNAP29, PNISR, FABP3, RSPH1, FBXL20, COIL, CPSF6, RARS2, POLR1B, CAMK2G, ARL6IP4, LOC374443, PRKAR1B, BNIP5, ECHDC1, HECW1, LINC01194, CCZ1,
NKIRAS2, METAP2, ATL2, BUD31, PARG, SCN3B, SCRT2, CEMP1, PTPN12, RBM15B, CDC42BPA, SPART, BBIP1, DDX17, KCNH3, DNAH1, LYRM2, IL13RA1, ERBB2, DTYMK, MTIF2, ADAMTS3, RHCG, NDUFC2, ITM2C,
PARD6B, ADD3, BAHD1, DIP2B, IGFLR1, CACNB3, RRN3P3, MAGI3, FOXK2, OCEL1, SCAI, ARNT, OSBPL7, CARD6, SEC61A1, MFF, PDE4A, POGLUT3, CCDC102B, AQP8, HABP4, NDUFAF4, RNFT2, AP1S2, PANX1,
EVL, GRHL1, MIR3610, PLAAT4, GSTM4, APTX, LOC100506023, CHD6, MIR550A3, SPATA6, HHEX, PHTF1, FAM151B, HIVEP1, SMURF2, CLYBL, MOCOS, SKA2, EAPP, ARFGAP2, MGST1, IL2RG, OMP, MYLK4, MIR133A2,
LRRC27, CCDC159, GLUD2, CALB1, IL15RA, PLCH2, CNP, SAT1, COL2A1, ARIH1, GANAB, ITPR1, DEFB134, RCAN1, PAPSS1, HSD17B2, FAM161A, APC, LOC253044, SIK3, ADGRV1, LRRC61, GPATCH1, ADGRG5, ATAD3A,
NIPAL1, SDHC, LARS1, PDP2, PATL1, HOXB4, C9orf85, CSNK1G1, MRPL19, CYB5D2, LMF2, PARPBP, CCDC146, PKP4, NOP53, BSN-DT, ITGA4, DSTN, IGF1, MCOLN2, PHF23, SIX4, GPBP1, NRBF2, ATG7,
CCT7, KCTD21, DMC1, LBH, IQCN, ACSF2, LCP1, EFNA3, MICAL3, ST20-MTHFS, CEP57, PRDX2, FAAP24, ITGB2, ARHGAP5-AS1, RFXAP, MIA-RAB4B, CRPPA, C3orf70, MRPL38, CSAG1, RAP2B, SNHG5, NRG2, SKP1,
LBX2, PPP3R1, GTF2I, PWWP2B, CHST1, PPP1R9B, PRKACB, PRR7, MECR, KAT7, BTBD10, KIF3C, SNORA60, EIF4A3, MBD2, RPL9, CHN1, KCTD16, MTX1, ANKZF1, PRSS23, DENND5A, KLHDC3, CARD10, SARAF,
BIRC5, PSMC4, BHMT2, MN1, FSAF1, LOC100133315, NDUFS4, DRG2, MAEA, INIP, SMC2, ASGR1, POLR2J4, SLC46A1, PRKRIP1, NR4A2, RAD21-AS1, BRWD1-AS1, GPKOW, PSMG2, HNF1A-AS1, PRMT2IP, AKAP1, CR1L, DPM3,
NKIRAS1, ANXA2P2, RIOX1, HILPDA, SLMO2-ATP5E, MAPK3, FAM174A, PCDHGB3, INTS15, MIR4690, ITPKC, AFF1, DONSON, PVT1, KATNA1, BOD1L1, BRAF, KARS1, MIR648, RHOB, PRKD1, SPATA1, CSTPP1, MEGF9, SMAP1,
RALGPS2, ISOC2, SLC35B4, PLAUR, LRWD1, EGLN2, DHTKD1, LYPLAL1, H4C6, CACNA1G, SCAF4, CDK5R2, CADM2, RPS6KB2, CDC42EP1, BCL2, SHARPIN, MGAT2, GOLGA5, BARHL1, MIR4695, MIR1281, MIR3154, LYSMD4, PTRH1,
EPS15, KIZ, BCOR, AAGAB, RELCH, LOC100506083, RAD51B, BRWD1, IKBKE, SERPINI1, KYAT1, LCMT2, ORMDL3, EIF3J, HOXC9, MIR330, ELK4, LZTFL1, L3MBTL3, MDH1, H2BC7, GUSBP11, RNF24, H2BC3, FGF13,
MYL4, LOC148709, LGALS8, KCTD19, NUP62, LOC100507377, QTRT1, SPOCK1, GAREM2, POLR2A, F3, CTDNEP1, SERTAD4, PROKR1, IPPK, NUDT18, PPM1B, INO80E, LOC647323, C19orf25, ARID5A, MAPK1, PDIA5, SRGAP1, CRISPLD2,
LACTB, KLF13, MPP1, PGLS, BABAM1, SNX16, GIT1, FIBP, HOMER1, CMTM3, HCCS, ANAPC5, BIN1, MPI, ARAP1, IPO11, CAMK2N1, CDH22, ADAM10, LOC100507373, HOXC5, MCM3, CHD7, DEUP1, COL15A1,
DNAJA1, MARS1, PAAF1, CTDSPL2, SGTA, HERPUD1, SSR3, ADH5, MIPEP, MSX1, SSTR2, GGTA1P, LOC100132352, NECAB2, NRDE2, ANKRD19P, SLC35A1, PRPF19, MTPN, SLC4A1AP, RAB11FIP2, PKIG, GPR155, LOC100270746, DHFR,
CCT4, LRRC45, ASNS, FAM114A1, SIN3A, RABGGTA, LRRC25, CR2, SNORA71D, HOXB2, H2AC20, FSD1L, C20orf96, ANKRD37, MTOR, SLC25A45, FJX1, MFGE8, COPG2, LOC100134368, MAPK14, ABITRAM, ANKRD9, SDF4, CHAMP1,
NBPF1, CENPV, CEP95, LRP10, LINC00482, NT5DC1, BRD3OS, CDKN1C, ASAP2, ABHD10, ATOSB, ACIN1, GFM1, NDUFV1, PRXL2C, H2AC14, MAGEA12, HTR5A, CTNNBIP1, DRG1, SAE1, HOXA10-HOXA9, RYK, PGAP1, NCR1,
MRPL57, RNF145, MESP2, PCDH12, MIR1284, MBOAT2, MIR1207, PDE1B, LNPEP, OPRD1, MBTPS2, DHODH, LOC100289561, LOC644656, CHST11, GNPAT, FOXD2, CAPN15, ABHD14A, CCDC6, SNRPA, NHLRC4, AFTPH, POLR3G, SLC4A1,
PTPRU, SAR1B, DYNC1H1, HSPA6, RBM20, MED28, PTGES, GDI1, CLN8, MIR4309, ONECUT2, TEPSIN, DOCK4, DAP3, CD33, FAM241B, FANCE, GMDS, CIAPIN1, SHPK, B3GAT3, SEC13, MUL1, MPO, ARAP2,
CEBPG, APOC1P1, MRPL47, ANKRD33B, PROCR, EIF3D, FAM219B, HADH, BMS1P4, FAM174B, DNAH14, RAB27A, NONO, PPP1R15A, MIR4751, GDI2, MLXIP, C22orf15, FSTL4, CCDC71, PIAS1, RAB33B, PEX11B, MIA3, SDHAP1,
NCBP1, DOP1B, MIIP, CDK5, EGLN1, KCNS1, DCDC1, PPP1CC, CCDC91, MIR3661, NRGN, GBX2, RARS1, QTMAN, KLF4, SEPTIN7P2, BCL2L2-PABPN1, CHRM5, LOC643770, CNTN5, LINC02872, ERP44, LRPAP1, NTAN1, CPEB4,
LIF, FOXC2, EMP2, PKP2, CBARP, CAMSAP3, DCBLD2, SEPTIN8, CCRL2, PKM, EXOSC6, METTL5, KLHDC7A, MIR4442, MLEC, SETD9, RLIM, MICU1, RFC3, DHX38, RHEBL1, LOC284023, ISLR2, MARS2, PEAR1,
PLCG2, CORO1A, MR1, GPM6B, DLGAP5, METTL9, SLC35E2A, MIR125A, MIR143, CDH24, SLC16A8, ACTN4, NRCAM, LRRC46, OS9, CCDC69, PRC1, FN1, BLZF1, COQ4, DNM3, C10orf71, NOL4L, CHMP1A, RASGEF1B,
GLI1, BCL6, FTSJ3, CIAO1, LRRC10B, F11R, NME1, RGL2, BEAN1, NUAK1, HCST, CLCN2, INKA1, SNPH, ARHGEF18, KDM5A, NMUR1, MAPKAPK3, KIF5B, MIR551A, OAF, RASSF5, CHSY1, MCRIP2, ATP6V1G2,
RNASEH2B, ALAD, FUBP1, OSBPL11, JADE1, DAB2, SACK1D, FN3K, LINC00092, MNX1, PIDD1, POLA1, NAGA, DCAF4L2, NOP56, ODF2, PAX5, RAB9A, NUB1, DPY19L3, MARCKS, SOCS4, CASK, EFR3B, ERMAP,
RGS10, MIR4488, FDX2, IST1, PCDHGA3, GAN, SPG7, CYRIA, ATP11AUN, ADAP2, MIR1538, PGM2, GNRHR2, ARHGEF17, RAB14, MIR3692, GOLPH3, NDUFB3, LOC100288846, LDHB, PDE12, CCDC171, PACS2, HECTD3, MAPKAPK5,
RPPH1, RAB11FIP4, H2BC17, BOK-AS1, DENND3, CHD5, BTG2, NUP85, SETDB1, PIGF, NYAP1, HIF1A, PPP1R14C, KIN, GGPS1, LDAH, ASIC1, CIAO2B, SMARCB1, GAS2L1, GK5, PPDPF, BAGE5, ADCK2, FXYD3,
SKIDA1, PRH1-PRR4, MIR4727, GRIN2A, CXCL16, PHTF2, TMEM131L, CHCHD4, PRDM15, C8orf44, HSPBAP1, NAIF1, MFHAS1, CYP51A1, NWD1, S100A4, EHF, FICD, ATRIP, ACTR3C, BMPR1A, MAK, CR1, FGR, RPRD1A,
CPNE1, CRTC2, MAP3K8, ATP5MC1, DLX3, SLC25A5, ATAD1, CCAR1, PTPRD, HTATSF1, DSC2, OSBPL8, CIMIP6, EML1, GPRC5A, LHB, ST6GALNAC3, GATC, HK2, REXO4, DIXDC1, KLHL21, S1PR5, SCO2, ADCY1,
AREL1, EPB41, PI4KB, ASPHD1, ITPKA, ANLN, PIF1, NUP54, SCYL3, HDAC6, MIR1915, MPHOSPH8, CMC2, BTBD8, MIR4659A, GPR3, CLASRP, KCNK13, NHSL3, NBN, C2orf42, ATP10D, AVIL, SEM1, CCDC85A,
ORMDL1, TEDC1, CFAP119, MOS, SLC5A3, SNAR-G2, ENO1-AS1, EYA3, IRX5, RNF8, SLC25A46, PLCXD1, FAM86EP, MIR429, SPACA5, BCKDHA, MRPL15, OTUD6B, COL9A3, RBKS, ATP5F1D, ID1, PRSS48, NCK1, SSH2,
FOXD3, ACAT1, FHIP1B, SCAF1, NEUROG2, FOXL2NB, ATP13A1, ARID3A, ILF3, MIR1199, AOPEP, MALT1, LOC152225, EEF1B2, KCNJ6, PDE4DIP, GXYLT2, LOC100630923, MRPS2, PRPF39, RGCC, DLEU2, ADK, ITFG2, EEF1AKMT1,
SLC41A2, SNAP23, CALR, KLHL22, FAM177A1, JCAD, CACNB4, DFFB, CPNE3, EPHA10, PPIH, NUDT5, PRKAB2, CCNQP1, HLCS, ARPC2, CDIP1, AMMECR1L, SLC45A3, SNHG15, RAN, EXOSC1, AIFM1, EPHX1, PDE7A
